# tRNA N(6)-L-threonylcarbamoyladenine synthase activity

Organism: Saccharomyces cerevisiae S288C
Source: Gene Ontology annotations
Aspect: molecular function
Evidence codes: IDA direct assay; IEA electronic annotation; NAS non-traceable author statement

Catalysis of the reaction: L-threonylcarbamoyladenylate + adenine(37) in tRNA = AMP + N(6)-L-threonylcarbamoyladenine(37) in tRNA.

Genes annotated directly (2):
- KAE1 (tRNA N6-adenosine threonylcarbamoyltransferase): enables, IEA
- QRI7 (putative N(6)-L-threonylcarbamoyladenine synthase): enables, IDA PMID:23620299; IEA

Complexes and other annotated entities (1):
- KEOPS tRNA N6-adenosine threonylcarbamoyltransferase complex: enables, NAS PMID:21183954

Identifier: GO:0061711
Synonyms: N(6)-L-threonylcarbamoyladenine synthase activity; t6A synthase activity
Parent terms: is a acyltransferase activity, transferring groups other than amino-acyl groups; is a catalytic activity, acting on a tRNA
